Gene set: protein palmitoylation
Species: Homo sapiens
Database: Harmonizome dataset GO Biological Process Annotations 2025
Description: The covalent attachment of a palmitoyl group to a protein. (Gene Ontology, GO_0018345)
Link: http://amigo.geneontology.org/amigo/term/GO:0018345
Set type: biological process
Association: gene-biological process associations from curated gene annotations
Measurement: association by literature curation

Genes (24):
SELENOK ZDHHC2 ZDHHC18 ZDHHC16 ZDHHC9 ZDHHC23 ZDHHC7 ZDHHC22 ZDHHC21 GOLGA7 ZDHHC11 ZDHHC1 ZDHHC5 ZDHHC14 ZDHHC17 ZDHHC3 ZDHHC12 CLIP3 ZDHHC6 ZDHHC8 ZDHHC19 ZDHHC20 ZDHHC15 GLUL
